Organism: Mus musculus
Source: CellMarker 2.0
Tissue: Spleen
Condition: Breast Cancer

Marker genes (6):
- GranzymeB: experiment (PMID 31442407)
- Cd27 (CD27 antigen): experiment (PMID 31442407)
- Havcr2 (hepatitis A virus cellular receptor 2): experiment (PMID 31442407)
- Pdcd1 (programmed cell death 1): reported as PD-1; experiment (PMID 31442407)
- Cd69 (CD69 antigen): experiment (PMID 31442407)
- Lag3 (lymphocyte-activation gene 3): experiment (PMID 31442407)

Cell type: T cell, Spleen, Breast Cancer
Cell Ontology: CL:0000084
Papers: Systematic Immunotherapy Target Discovery Using Genome-Scale In Vivo CRISPR Screens in CD8 T Cells. Cell 2019 (PMID 31442407)
